# PD226141

Organism: Homo sapiens
Source: Probes & Drugs

Targets (5):
- ALDH1A1 (aldehyde dehydrogenase 1 family member A1): biochemical pActivity 4.85
- KDM4E (lysine demethylase 4E): biochemical pActivity 4.4
- L3MBTL1 (L3MBTL histone methyl-lysine binding protein 1): biochemical pActivity 5.45
- MAPT (microtubule associated protein tau): biochemical pActivity 4.5
- RORC (RAR related orphan receptor C): biochemical pActivity 6.2
